Organism: Caenorhabditis elegans
Source: WormBase anatomy annotations

Genes expressed here (1):
- pag-3 (Zinc finger protein GFI1 homolog pag-3): WBPaper00002800; WBPaper00005229

Structure: P5.aaa
post-embryonic cell of pedigree P5.aaa
Identifier: WBbt:0007250
Parent terms: is a post-embryonic cell
